Organism: Homo sapiens
Source: miEAA, miRWalk GO mature

microRNAs (15):
hsa-miR-1-3p, hsa-miR-101-3p, hsa-miR-124-3p, hsa-miR-128-3p, hsa-miR-1296-5p, hsa-miR-192-5p, hsa-miR-21-5p, hsa-miR-215-5p, hsa-miR-23a-3p, hsa-miR-26b-5p, hsa-miR-27a-3p, hsa-miR-335-5p, hsa-miR-590-3p, hsa-miR-615-3p, hsa-miR-98-5p

microRNA set: GO0004897 ciliary neurotrophic factor receptor activity
